Disease: Charcot-Marie-Tooth disease axonal type 2N
Species: Xenopus tropicalis
Database: Alliance of Genome Resources disease annotations
Description: A Charcot-Marie-Tooth disease type 2 that has material basis in heterozygous mutation in the AARS gene on chromosome 16q21.
Identifier: DOID:0110177
Synonyms: autosomal dominant Charcot-Marie-Tooth disease type 2N; axonal Charcot-Marie-Tooth disease, autosomal dominant, type 2N; axonal Charcot-Marie-Tooth neuropathy, type 2N; CMT2N
Parent terms: is a Charcot-Marie-Tooth disease type 2; is a autosomal dominant disease
Evidence codes: IEA electronic annotation

Associated genes (1):
- aars1 (alanyl-tRNA synthetase 1): implicated via orthology, IEA based on AARS1 (Hsa)
